eye field cell fate commitment involved in camera-type eye formation
Xenopus laevis, Gene Ontology annotations

The commitment of neurectodermal cells to cells of the eye field and their capacity to differentiate into eye field cells. Eye field cells are neurectodermal cells that will form the optic placode.

Identifier: GO:0060898
Parent terms: is a cell fate commitment involved in pattern specification; part of lens placode formation involved in camera-type eye formation; part of neural plate regionalization
Aspect: biological process
Evidence codes: IMP mutant phenotype

Genes annotated directly (1):
- edil3.L (EGF like repeats and discoidin domains 3 L homeolog): acts upstream of or within, IMP PMID:20823067
